# nephrosclerosis

Organism: Homo sapiens
Source: Rat Genome Database disease ontology annotations
Evidence codes: EXP inferred from experiment; IAGP association of genotype and phenotype; IEP expression pattern; ISO sequence orthology

Hardening of the KIDNEY due to infiltration by fibrous connective tissue (FIBROSIS), usually caused by renovascular diseases or chronic HYPERTENSION. Nephrosclerosis leads to renal ISCHEMIA.

Genes annotated directly (19):
- CD46 (CD46 molecule): IAGP from ClinVar
- MTHFR (methylenetetrahydrofolate reductase): IAGP PMID:21613384
- ADRB1 (adrenoceptor beta 1): disease progression, IAGP PMID:19745105
- COL4A5 (collagen type IV alpha 5 chain): IAGP from ClinVar PMID:17576681
- CXCR4 (C-X-C motif chemokine receptor 4): EXP from CTD PMID:30818366
- FGF2 (fibroblast growth factor 2): EXP from CTD PMID:30818366
- CXCL12 (C-X-C motif chemokine ligand 12): EXP from CTD PMID:30818366
- ALOX5 (arachidonate 5-lipoxygenase): EXP from CTD PMID:30818366
- COL1A1 (collagen type I alpha 1 chain): EXP from CTD PMID:30818366
- COL3A1 (collagen type III alpha 1 chain): EXP from CTD PMID:30818366
- ALPK1 (alpha kinase 1): EXP from CTD PMID:27542954
- ACTA2 (actin alpha 2, smooth muscle): EXP from CTD PMID:30818366
- PTGDS (prostaglandin D2 synthase): IEP PMID:11882588
- LTB4R (leukotriene B4 receptor): ISO from CTD PMID:30818366
- TGFB1 (transforming growth factor beta 1): EXP from CTD PMID:30818366
- HNF1B (HNF1 homeobox B): IAGP from ClinVar PMID:25741868
- S100A4 (S100 calcium binding protein A4): EXP from CTD PMID:30818366
- CFI (complement factor I): IAGP from ClinVar
- HIPK2 (homeodomain interacting protein kinase 2): EXP from CTD PMID:28318631

Further genes annotated to more specific terms (3):
- ACE (angiotensin I converting enzyme)
- MIR214 (microRNA 214)
- ACE2 (angiotensin converting enzyme 2)

Identifier: DOID:11664
Synonyms: Nephroscleroses; renal sclerosis
Parent terms: is a renal hypertension; is a kidney disease
Child terms with annotated genes: Hypertensive Nephrosclerosis (3)
